Gene group: NSL histone acetyltransferase complex
Species: Homo sapiens
Database: HGNC gene groups
Description: References: PMID:20018852.
Identifier: HGNC group 1482

Members (9):
HCFC1 KANSL1 KANSL2 KANSL3 KAT8 MCRS1 OGT PHF20 WDR5
